# familybased

Organism: Homo sapiens
Source: Harmonizome dataset GeneRIF Biological Term Annotations
Set type: biological term
Association: gene-biological term associations from literature-supported statements describing functions of genes
Measurement: association by literature curation

Genes (83):
- KL (klotho)
- OPRK1 (opioid receptor kappa 1)
- ALOX15 (arachidonate 15-lipoxygenase)
- IL3RA (interleukin 3 receptor subunit alpha)
- IL7R (interleukin 7 receptor)
- ANKK1 (ankyrin repeat and kinase domain containing 1)
- SLC6A2 (solute carrier family 6 member 2)
- SLC6A4 (solute carrier family 6 member 4)
- ZNF366 (zinc finger protein 366)
- VDR (vitamin D receptor)
- SNAP25 (synaptosome associated protein 25)
- UTS2R (urotensin 2 receptor)
- LTC4S (leukotriene C4 synthase)
- P2RY12 (purinergic receptor P2Y12)
- RELN (reelin)
- COMT (catechol-O-methyltransferase)
- SMARCA2 (SWI/SNF related BAF chromatin remodeling complex subunit ATPase 2)
- NPY2R (neuropeptide Y receptor Y2)
- ACSM3 (acyl-CoA synthetase medium chain family member 3)
- RGS4 (regulator of G protein signaling 4)
- S100A8 (S100 calcium binding protein A8)
- APOE (apolipoprotein E)
- SOD2 (superoxide dismutase 2)
- C1QA (complement C1q A chain)
- SLC1A1 (solute carrier family 1 member 1)
- SLC6A3 (solute carrier family 6 member 3)
- IL2 (interleukin 2)
- UTS2B (urotensin 2B)
- ZDHHC8 (zDHHC palmitoyltransferase 8)
- C1QC (complement C1q C chain)
- CFH (complement factor H)
- ADAD1 (adenosine deaminase domain containing 1)
- DTNBP1 (dystrobrevin binding protein 1)
- GRIK2 (glutamate ionotropic receptor kainate type subunit 2)
- LRP6 (LDL receptor related protein 6)
- C1QB (complement C1q B chain)
- HLA-C (major histocompatibility complex, class I, C)
- UBE3A (ubiquitin protein ligase E3A)
- CCL2 (C-C motif chemokine ligand 2)
- PDYN (prodynorphin)
- NDUFA1 (NADH:ubiquinone oxidoreductase subunit A1)
- CARTPT (CART prepropeptide)
- SLC2A9 (solute carrier family 2 member 9)
- CNTNAP2 (contactin associated protein 2)
- FAM13A (family with sequence similarity 13 member A)
- CHDS3 (Coronary heart disease, susceptibility to, 3)
- GRIK3 (glutamate ionotropic receptor kainate type subunit 3)
- CFB (complement factor B)
- SULT1A1 (sulfotransferase family 1A member 1)
- PICK1 (protein interacting with PRKCA 1)
- ROBO1 (roundabout guidance receptor 1)
- DRD2 (dopamine receptor D2)
- MAOA (monoamine oxidase A)
- TPH2 (tryptophan hydroxylase 2)
- BLTP1 (bridge-like lipid transfer protein family member 1)
- TNF (tumor necrosis factor)
- PCDH19 (protocadherin 19)
- MSR1 (macrophage scavenger receptor 1)
- MTHFR (methylenetetrahydrofolate reductase)
- UTS2 (urotensin 2)
- IFNG (interferon gamma)
- PRODH (proline dehydrogenase 1)
- ACE (angiotensin I converting enzyme)
- SULT1A2 (sulfotransferase family 1A member 2)
- HTR2A (5-hydroxytryptamine receptor 2A)
- LRP8 (LDL receptor related protein 8)
- PTPRD (protein tyrosine phosphatase receptor type D)
- HLA-DRB1 (major histocompatibility complex, class II, DR beta 1)
- BDNF (brain derived neurotrophic factor)
- TGFA (transforming growth factor alpha)
- LINC02694 (long independently transcribed non-coding RNA 2694)
- CTLA4 (cytotoxic T-lymphocyte associated protein 4)
- FGF10 (fibroblast growth factor 10)
- NRG1 (neuregulin 1)
- HTR1A (5-hydroxytryptamine receptor 1A)
- ADRA2A (adrenoceptor alpha 2A)
- IL21 (interleukin 21)
- LY9 (lymphocyte antigen 9)
- CCR5 (C-C motif chemokine receptor 5)
- ASTN1 (astrotactin 1)
- AGT (angiotensinogen)
- ADIPOQ (adiponectin, C1Q and collagen domain containing)
- CNTFR (ciliary neurotrophic factor receptor)
